HNF4G (hepatocyte nuclear factor 4 gamma) (part 2 of 2)
Homo sapiens, GTRD 20.06

Method: at least one ChIP-seq meta-cluster of the factor in the promoter, -1000 to +100 bp from the transcription start site

Bound genes, continued:
GPD1, GPKOW, GPM6A, GPN3, GPNMB, GPR108, GPR137, GPR160, GPR35, GPRC5A, GPRC5C, GPRC5D-AS1, GPT, GPX2, GRAMD2B, GRB14, GRB7, GREB1, GRHL2, GRHL2-DT, GRINA, GRIP1, GRK3, GRK3-AS1, GRK5,
GRM5P1, GRTP1, GSAP, GSDMD, GSDME, GSK3A, GSK3B, GSK3B-DT, GSTA3, GSTCD, GSTM4, GSTO1, GSTP1, GSTZ1, GTF2F2, GTF2H1, GTF2I, GTF2IRD1, GTF3C2, GTF3C2-AS2, GTPBP3, GUCA2B, GUCY2D, GXYLT1, GYS1,
GYS2, H1-10, H1-3, H1-4, H2AC13, H4C8, H6PD, HAAO, HACD1, HADHA, HADHB, HAL, HAS2, HAUS4, HAX1, HBP1, HBS1L, HCFC2, HCG25, HCN3, HDAC4, HDAC5, HDAC7, HEATR5A-DT, HEBP2,
HECTD3, HEG1, HEIH, HELZ, HERC4, HERC5, HERPUD1, HEXIM1, HEXIM2-AS2, HGD, HIBCH, HILPDA, HILPDA-AS1, HINT1, HINT2, HINT3, HIPK1, HIRA, HISLA, HIVEP1, HJV, HK1, HLA-A, HM13-IT1, HMBOX1,
HMG20B, HMGA2, HMGCR, HMGCS1, HMGXB3, HMOX1, HNF1A, HNF1A-AS1, HNF1B, HNF4A-AS1, HNMT, HNRNPA2B1, HNRNPD, HNRNPDL, HNRNPH1, HNRNPH3, HNRNPK, HNRNPL, HNRNPLL, HNRNPUL1, HOPX, HORMAD2, HORMAD2-AS1, HOXA10, HOXA4,
HOXA9, HOXB-AS1, HOXB2, HOXC4, HOXC6, HOXC9, HOXD10, HP, HPCAL1, HPD, HPN, HPR, HPS4, HPS5, HPSE, HPX, HRCT1, HRG, HRH1, HS1BP3-IT1, HS3ST5, HSD11B1-AS1, HSD11B2, HSD17B11, HSD17B13,
HSD17B2, HSD17B4, HSD52, HSDL2, HSH2D, HSP90AB1, HSP90B1, HSP90B2P, HSPA2, HSPA2-AS1, HSPB1, HSPD1, HSPE1, HSPE1-MOB4, HSPG2, HTATIP2, HTT, HUS1, HYAL2, HYAL3, ID2, ID2-AS1, IDH1, IDH3G, IER3,
IFFO1, IFIT3, IFNGR1, IFNL4, IFNL4P1, IFRD1, IFRD2, IFT140, IFT38, IFT56, IGDCC3, IGF1, IGF1R, IGF2BP1, IGF2BP2-AS1, IGF2BP3, IGHV3-22, IGHVIII-47-1, IGSF23, IGSF8, IKBKG, IKZF4, IL11RA, IL13RA1, IL18R1,
IL1B, IL1RN, IL20RA, IL22RA1, IL22RA2, IL32, IL40, IL4R, IL5, IL5RA, IMMT, ING1, INHA, INHBC, INHBE, INMT, INMT-MINDY4, INO80C, INPP5A, INSR, INSYN1, INTS1, INTS12, INTS14, INTS15,
INTS4, INTS9, IP6K2, IPO11, IQANK1, IQCH-AS1, IQCN, IQGAP2, IQSEC1, IQSEC3, IRAK3, IRF2, IRF2-DT, IRF2BP1, IRF2BPL, IRF6, IRS1, IRS2, ISCA1, ISG20L2, ISOC2, IST1, ITGA1, ITGA11, ITGB1BP2,
ITGB2, ITGB3BP, ITGB4, ITGB5, ITIH2, ITIH4, ITM2B, ITPR1, ITPR1-DT, ITPR2, IVD, IYD, JAK1, JAML, JKAMP, JMJD4, JMY, JPH4, JPT1, JPX, JUNB, JUP, KALRN, KANK1, KANK4,
KANSL3, KAT14, KAT6A, KATNAL1, KATNBL1, KAZALD1, KAZALD1-DT, KBTBD11-OT1, KBTBD8, KCNAB2, KCND2, KCNG1, KCNJ3, KCNK10, KCNMB2, KCNQ2, KCNV1, KCTD13, KCTD9, KDM1A, KDM6B, KDM8, KDSR, KEAP1, KHDRBS3,
KHK, KHSRP, KIAA0232, KIAA1217, KIAA1586, KIAA2013, KIF16B, KIF21A, KIFC3, KLB, KLC4, KLF13, KLHDC8A, KLHL20, KLHL21, KLHL25, KLHL27, KLHL28, KLHL3, KLHL4, KLHL5, KLHL6-AS1, KLHL8, KLK2, KLK3,
KLK5, KLKP1, KLLN, KLRK1, KMT2A, KMT2C, KMT2D, KMT5A, KMT5B, KNL1, KPNA2, KPNA7, KRABD3, KRABD4, KRT14, KRT15, KRT8, KRTAP13-5P, KRTAP3-1, KRTAP5-7, KRTAP5-AS1, KRTDAP, KSR1, KYAT3, KYNU,
L3HYPDH, L3MBTL1, LACTB, LACTBL1, LAD1, LAMB2, LAMC3, LAMP1, LAMTOR5, LAMTOR5-AS1, LAT, LAT2, LATS2, LBX2-AS1, LCAT, LCIIAR, LCK, LCN12, LCNL1, LCOR, LDAH, LDHA, LDHB, LDLRAD4, LEAP2,
LEF1, LENG9, LGALS1, LGALS4, LGI3, LGR4, LGR5, LHX4, LIME1, LIMS2, LIN28B, LIN37, LIN52, LIN54, LINC-PINT, LINC00112, LINC00113, LINC00216, LINC00339, LINC00345, LINC00479, LINC00536, LINC00574, LINC00613, LINC00667,
LINC00676, LINC00836, LINC00857, LINC00870, LINC00886, LINC00939, LINC00940, LINC00964, LINC00989, LINC01093, LINC01101, LINC01124, LINC01126, LINC01132, LINC01134, LINC01227, LINC01252, LINC01293, LINC01337, LINC01352, LINC01446, LINC01485, LINC01492, LINC01547, LINC01591,
LINC01635, LINC01664, LINC01686, LINC01767, LINC01770, LINC01778, LINC01780, LINC01820, LINC01833, LINC01843, LINC01909, LINC01924, LINC01973, LINC02015, LINC02028, LINC02037, LINC02068, LINC02139, LINC02160, LINC02166, LINC02213, LINC02275, LINC02280, LINC02289, LINC02323,
LINC02351, LINC02363, LINC02388, LINC02410, LINC02453, LINC02511, LINC02535, LINC02542, LINC02569, LINC02593, LINC02614, LINC02632, LINC02747, LINC02754, LINC02831, LINC02889, LINC02965, LINC02983, LINC03007, LINC03017, LINC03064, LINC03065, LINC03107, LINC03122, LINS1,
LIPC, LIPG, LITAF, LITAFD, LLGL2, LMBR1, LMF1, LMNA, LMNB1, LMNB1-DT, LMNTD1, LMTK1, LNC-RHL1, LNCATV, LNCOG, LNP1, LNPEP, LOC100128362, LOC100130357, LOC100131496, LOC100132857, LOC100289230, LOC100419572, LOC100419762, LOC100422188,
LOC100505774, LOC100507250, LOC100508046, LOC100652967, LOC101927143, LOC101927727, LOC101927793, LOC101928107, LOC101928450, LOC101928565, LOC101928844, LOC101928894, LOC102723413, LOC102724768, LOC102724877, LOC105274304, LOC105369167, LOC105369911, LOC105370024, LOC105370460, LOC105370777, LOC105370921, LOC105371824, LOC105372705, LOC105372710,
LOC105374088, LOC105374308, LOC105375523, LOC105375743, LOC105375781, LOC105377261, LOC105377329, LOC124900275, LOC124900322, LOC124900400, LOC124900427, LOC124900430, LOC124900436, LOC124900476, LOC124900562, LOC124901405, LOC124901582, LOC124902280, LOC124902333, LOC124902439, LOC124902453, LOC124903387, LOC124903567, LOC124903629, LOC124903667,
LOC124904048, LOC124904072, LOC124904154, LOC124904242, LOC124904546, LOC124904642, LOC124904802, LOC124904890, LOC124905013, LOC124905134, LOC124906194, LOC124906380, LOC127814295, LOC644169, LOC646012, LOC729532, LONP2, LOX, LOXL1, LOXL4, LPAR6, LPCAT3, LPIN1, LPIN3, LPP,
LRBA-AS1, LRCH4, LRFN4, LRG1, LRIG2, LRIG3, LRMDA, LRP10, LRP2, LRP6, LRRC1, LRRC26, LRRC27, LRRC36, LRRC37A5P, LRRC40, LRRC47, LRRC61, LRRC75B, LRRC8D, LRRC8E, LRRC9, LRSAM1, LSAMP, LSM14B,
LSM2, LSM5, LTB4R2, LTBP1, LTBP3, LTBP4, LTBR, LTO1, LTV1, LURAP1L, LY6G5C, LYNX1, LYPLAL1, LYPLAL1-DT, LYSMD2, LYZ, LZIC, LZTS3, MAB21L3, MAB21L4, MACF1, MACROH2A1, MAD1L1, MAD2L1BP, MAF,
MAF1, MAFG, MAG, MAGI1, MAGI2, MAGI2-AS3, MALAT1, MAMDC2, MAN1A2, MAN1B1, MAN2C1, MANEA, MANEA-DT, MAP1B, MAP1LC3B, MAP2K1, MAP2K3, MAP3K11, MAP3K13, MAP3K6, MAP3K8, MAP4K2, MAP4K3, MAP4K3-DT, MAP4K4,
MAP4K5, MAP7D2, MAPK12, MAPK14, MAPK1IP1L, MAPK6, MAPK6-DT, MAPKAPK5, MAPKAPK5-AS1, MAPKBP1, MARK2, MARK3, MARK4, MARVELD2, MASP1, MASP2, MAST3, MAT2B, MB, MBD3, MBD4, MBLAC1, MBNL1, MBNL1-AS1, MBNL3,
MBOAT7, MCHR1, MCM7, MCM8-AS1, MCOLN1, MCRIP1, MDH1, MDK, MDM2, MED12, MED23, MED24, MEF2C-AS1, MEMO1, MEP1A, MET, METAP1, Metazoa_SRP, METTL15, METTL8, METTL9, MEX3A, MFN2, MFSD2A, MGAT1,
MGAT4B, MGME1, MGRN1, MGST2, MIA2, MIA3, MICAL1, MICAL2, MICAL3, MICOS10, MICU1, MID1IP1, MIDEAS, MIDN, MIEF1, MIEF2, MIGA1, MILIP, MINDY1, MIR100HG, MIR101-2, MIR122HG, MIR1250, MIR1302-3, MIR1302-4,
MIR146B, MIR148A, MIR194-2HG, MIR203A, MIR210, MIR210HG, MIR22HG, MIR3131, MIR3163, MIR3181, MIR3189, MIR3190, MIR325HG, MIR3621, MIR3622B, MIR3680-2, MIR3976HG, MIR3978, MIR4256, MIR4259, MIR4277, MIR4317, MIR4437, MIR4479, MIR4495,
MIR4519, MIR4522, MIR4530, MIR4664, MIR4673, MIR4692, MIR4790, MIR490, MIR5091, MIR5188, MIR5189, MIR548H2, MIR549A, MIR5582, MIR5588, MIR5696, MIR5707, MIR583HG, MIR589, MIR6081, MIR615, MIR629, MIR641, MIR6499, MIR6771,
MIR6779, MIR6799, MIR6854, MIR6864, MIR6865, MIR7-3, MIR7-3HG, MIR762HG, MIR7850, MIR7851, MIR7973-1, MIR8059, MIR8074, MIR9-3HG, MIR99AHG, MIS18BP1, MITD1, MITF, MIX23, MKLN1, MKRN1, MKRN2, MLF2, MLLT3, MLPH,
MLXIP, MMACHC, MMADHC-DT, MME, MMEL1-AS1, MMP15, MMP17, MMS19, MNAT1, MNT, MOGAT2, MOK, MON1A, MON2-AS1, MORN3, MOV10, MPDZ, MPHOSPH10, MPI, MPND, MPP1, MPPE1, MPST, MRAS, MRGPRX13P,
MRLN, MROCKI, MROH3P, MRPL1, MRPL16, MRPL2, MRPL20, MRPL28, MRPL30, MRPL36, MRPL38, MRPL40, MRPL46, MRPL9, MRPS22, MRPS24, MRPS31, MRPS35, MSH3, MSH5, MSH5-SAPCD1, MSI2, MSL1, MSL2, MSLN,
MSRB2, MST1, MT-RNR1, MT-RNR2, MT-TV, MT1E, MT1F, MT1X, MT2A, MTA1, MTA2, MTAP, MTARC1, MTARC2, MTATP6P3, MTCH1, MTCO3P12, MTERF2, MTERF4, MTF2, MTFR1L, MTFR2, MTHFD1L, MTHFD2, MTHFD2L,
MTIF2, MTMR12, MTND5P11, MTND6P5, MTRR, MTSS1, MTTP, MTUS1, MTUS1-DT, MTX3, MUC13, MUC3A, MUTYH, MVB12B, MVP, MYBPC1, MYCBP2, MYG1, MYH7, MYL11, MYL12-AS1, MYL12B, MYL5, MYLIP, MYLK,
MYO10, MYO15A, MYO15B, MYO1A, MYO1B, MYO5B, MYO7A, MYOM3, MYOT, N4BP1, N4BP2, N4BP2L1, NAA35, NAA80, NAALADL1, NAB1, NACA, NACA4P, NADK, NADK2, NAGA, NAGPA-AS1, NANS, NAPRT, NAT1,
NAT2, NAV1, NAV2, NBPF19, NBR1, NBR2, NCAM2, NCBP2-AS1, NCBP3, NCMAP, NCOA2, NCOA3, NCOA4, NCOR1, NCOR2, NCR3LG1, NDC1, NDEL1, NDRG2, NDST1, NDUFA12, NDUFA6, NDUFA6-DT, NDUFAB1, NDUFAF5,
NDUFAF6, NDUFB10, NDUFB5P1, NDUFB6, NDUFB9, NDUFC2, NDUFC2-KCTD14, NDUFS5, NDUFS6, NDUFS7, NEAT1, NECAB2, NEDD4, NEDD4L, NEIL1, NEK2, NEK9, NELFB, NELFE, NEU4, NEURL2, NEURL3, NFATC3, NFE2L1, NFE2L1-DT,
NFE2L2, NFIA, NFIB, NFIC, NFKBIA, NFKBIB, NFKBIZ, NFXL1, NGEF, NGRN, NHEJ1, NHERF1, NHP2, NHSL3, NIBAN1, NIBAN2, NIFK-AS1, NINJ1, NIPAL1, NIT1, NIT2, NKAPP1, NKPD1, NLGN2, NLK,
NLN, NLRP14, NME1, NME1-NME2, NMNAT1, NMT1, NMTRS-TGA3-1, NOC3L, NODAL, NOL3, NOP9, NORAD, NOS2, NOS3, NOSTRIN, NOX4P1, NOXA1, NOXO1, NPC1, NPC1L1, NPHS1, NPLOC4, NPNT, NPPA-AS1, NPRL3,
NPTN, NPTXR, NPY6R, NQO2, NQO2-AS1, NR0B2, NR1D1, NR1H3, NR1I2, NR1I3, NR2F1, NR2F2, NR2F6, NR3C2, NR6A1, NRDE2, NRIP3-DT, NRL, NRP1, NRSN2, NRSN2-AS1, NRXN1, NSD2, NSL1, NSMF,
NSUN5, NSUN6, NT5DC2, NT5DC3, NUCB2, NUDC, NUDCD1, NUDT14, NUDT16, NUDT16-DT, NUDT19P6, NUDT3, NUDT6, NUDT8, NUF2, NUFIP1, NUP107, NUP160, NUP205, NUP210, NUP43, NUP54, NUP93, NUP93-DT, NXN,
NXPH1, OAS1, OAZ2, OAZ3, OBSL1, OCA2, OCIAD1, ODAD3, OGA, OGFOD2, OGFR, OGFR-AS1, OGFRL1, OGT, ONECUT2, OPA1, OR2F1, OR52K2, OR5BA1P, OR8B6P, ORAI1, ORC2, ORM1, ORM2, ORMDL3,
OSBPL10, OSBPL6, OSGEP, OSGIN1, OTC, OTOP2, OTOR, OTUD7B, OTULIN-DT, OTULINL, OVOL2, P2RX7, P3H2, P4HA2, PAAF1, PABPC1, PABPC4, PABPN1, PACSIN2, PADI1, PALM3, PALMD, PALS1, PANK1, PANK2,
PAOX, PAQR4, PAQR5-DT, PAQR7, PARAIL, PARN, PARP10, PART1, PATL2, PATZ1, PAWR, PAX6, PBX1-AS1, PC, PCBD1, PCBD2, PCBP1-AS1, PCBP4, PCCB, PCDH1, PCDH12, PCDHB6, PCGF2, PCGF3, PCGF5,
PCID2, PCK1, PCK2, PCNX2, PCNX3, PCSK1N, PCSK4, PCSK9, PCYT1A, PCYT1B, PDCD4, PDCD6IPP1, PDCD6IPP2, PDE11A, PDE1B, PDE4C, PDE4D, PDE7A, PDE8A, PDE9A, PDGFB, PDGFRB, PDHA1, PDK4, PDLIM1,
PDLIM2, PDLIM5, PDSS1, PDSS2, PDZD9, PDZK1, PDZPH1P, PEAK3, PEBP1, PEBP4, PECAM1, PECR, PEF1, PELATON, PELO, PELO-AS1, PER1, PER2, PERP, PEX10, PEX11G, PEX16, PEX3, PFAS, PFDN1,
PFDN2, PFDN4, PFKFB1, PFKM, PFN1, PGAP1, PGAP2, PGBD1, PGC, PGCKA1, PGK1, PGLYRP2, PGM1, PHACTR4, PHAF1, PHC1, PHF10, PHF12, PHF14, PHF19, PHF20, PHF20L1, PHF3, PHF7, PHF8,
PHGR1, PHKB, PHLDA1, PHLDB1, PHLDB2, PHYH, PHYHD1, PIAS1, PIEZO1, PIF1, PIGL, PIGU, PIK3AP1, PIK3CA, PIK3CDP1, PIK3R1, PIK3R2, PIKFYVE, PIM1, PIN4, PINK1, PIP4P1, PIP4P2, PIPOX, PITPNA,
PITPNM2, PJA2, PKD2, PKDCC, PKIB, PKLR, PKMYT1, PKP4, PKP4-AS1, PLA2G12B, PLA2G4E, PLA2G7, PLAC9, PLAC9P1, PLAGL1, PLAGL2, PLAT, PLAU, PLCB4, PLCD3, PLD1, PLEC, PLEKHA3, PLEKHA5, PLEKHA6,
PLEKHA7, PLEKHA8, PLEKHB1, PLEKHF2, PLEKHG2, PLEKHG4, PLEKHG5, PLEKHG6, PLEKHM3, PLG, PLIN1, PLIN2, PLK1, PLOD2, PLSCR1, PLSCR4, PLXDC1, PLXNB1, PMEL, PMS2CL, PNCK, PNLIPRP1, PNLIPRP2, PNMT, PNPLA2,
POFUT3, POLB, POLDIP3, POLG, POLM, POLN, POLR1F, POLR1H, POLR1HASP, POLR2H, POLR3A, POMGNT1, PON1, POP1, POPDC1, POPDC1-AS1, POR, PORCN, POT1, POU2AF1, PPARA, PPCDC, PPFIA3, PPFIBP2, PPID,
PPIH, PPIL6, PPIP5K2, PPL, PPM1D, PPP1R12B, PPP1R15B, PPP1R16A, PPP2CB, PPP3CB, PPP3CB-AS1, PPP4R1, PPP4R3B, PPP4R3B-DT, PPT2, PPT2-EGFL8, PPTC7, PRAME, PRANCR, PRAP1, PRCC, PRDM1, PRDM10, PRDM11, PRDM16,
PRDX1, PRG4, PRICKLE2, PRKACA, PRKACB, PRKAR1A, PRKAR1B, PRKAR1B-AS1, PRKAR2B, PRKCD, PRKCH, PRKCH-AS2, PRKCSH, PRKCZ, PRKCZ-DT, PRLR, PRMT2IP, PRMT7, PRMT9, PROC, PRODH2, PROSER2, PROX1, PROZ, PRPF18,
PRPF19, PRPF40B, PRPSAP1, PRPSAP2, PRR13, PRR15, PRRG4, PRRT1, PRRT3-AS1, PRSS2, PRSS27, PRSS36, PRTG, PRUNE1, PRXL2A, PSD4, PSG9, PSMA3, PSMA3-AS1, PSMA5, PSMB1, PSMC2, PSMD13, PSMD14, PSMD14-DT,
PSMD4, PSMD7, PSME2, PSME2P3, PSMF1, PSTPIP1, PTBP1, PTBP2, PTCD1, PTEN, PTGDR2, PTGR2, PTK2, PTK2B, PTMA, PTMS, PTP4A2, PTPA, PTPN12, PTPN18, PTPRF, PTPRG, PTPRK, PTPRM, PTPRS,
PTPRU, PTS, PUF60, PUM2, PUS10, PVR, PWP1, PWWP3A, PXMP2, PXYLP1, PYGL, PYROXD1, QNG1, R3HDML-AS1, RAB11FIP1, RAB11FIP3, RAB11FIP4, RAB11FIP5, RAB17, RAB17-DT, RAB26, RAB2B, RAB31, RAB37, RAB42,
RAB43, RAB5B, RABEP2, RABGAP1L-DT, RABGGTB, RABL2B, RAC1, RALGPS2, RANBP1, RANBP17, RANBP2, RAP1GAP, RAP1GAP2, RAP2B, RAP2C, RAP2C-AS1, RAPGEF3, RAPGEFL1, RASGRF1, RASGRP2, RASL10B, RASSF4, RASSF8, RBBP4, RBBP5,
RBBP8, RBBP8NL, RBFOX2, RBIS, RBKS, RBM14, RBM23, RBM25, RBM33, RBM33-DT, RBM39, RBM42, RBM45, RBM47, RBMS1, RBMS2, RBMS3-AS3, RBMX2, RBMXL1, RBP2, RBP4, RBPJ, RCAN1, RCC2-AS1, RCL1,
RCN1, RCOR3, RDH5, REG4, RELN, REP15, REPIN1, RER1, RERE, REV1, RFC2, RFC3, RFC5, RFESD, RFPL2, RFTN1, RFX1, RFX3, RGMB, RGN, RGP1, RGS12, RGS3, RGS5, RHEX,
RHOBTB2, RHOBTB2-AS1, RHOC, RHOH, RIDA, RIMS1, RIPK3, RMDN1, RMDN2, RMDN3, RMI1, RMP24, RN7SKP119, RN7SKP244, RN7SKP278, RN7SL2, RN7SL28P, RN7SL333P, RN7SL342P, RN7SL382P, RN7SL494P, RN7SL513P, RN7SL521P, RN7SL575P, RN7SL586P,
RN7SL621P, RN7SL653P, RNA5SP21, RNA5SP237, RNA5SP282, RNA5SP353, RNA5SP429, RNA5SP477, RNASE12, RNASE2, RNASE4, RNASEH1, RNASEH1-DT, RNF111, RNF114, RNF123, RNF128, RNF13, RNF130, RNF149, RNF157-AS1, RNF19A, RNF19B, RNF208, RNF215,
RNF216, RNF220, RNF224, RNF31, RNF43, RNF5, RNPEP, RNU1-103P, RNU1-47P, RNU1-70P, RNU1-93P, RNU11, RNU2-10P, RNU2-19P, RNU4-1, RNU4-32P, RNU4ATAC6P, RNU6-1025P, RNU6-1044P, RNU6-1102P, RNU6-1106P, RNU6-1301P, RNU6-237P, RNU6-323P, RNU6-563P,
RNU6-689P, RNU6-7, RNU6-728P, RNU6-745P, RNU6-800P, RNU6-806P, RNU6-813P, RNU6-862P, RNU6-864P, RNU6-883P, RNU6-952P, RNU6-992P, RNU7-1, RNU7-188P, RNU7-195P, RNU7-30P, RNVU1-14, RNVU1-27, RNVU1-31, RNY3P2, RNY3P7, RNY4P10, ROCK2, RORA, RP1,
RPGRIP1L, RPL10P15, RPL12, RPL12P3, RPL12P34, RPL15, RPL21P116, RPL23AP82, RPL27, RPL27A, RPL28, RPL3, RPL34, RPL34-DT, RPL34P1, RPL36AL, RPL37, RPL4P6, RPL7AP26, RPL7AP47, RPL7P30, RPL9P14, RPP40, RPRD1B, RPS12,
RPS15, RPS20, RPS20P23, RPS23P5, RPS24P12, RPS26, RPS27P26, RPS2P37, RPS3A, RPS6KA1, RPS6KA4, RPS6KB2, RPS7, RPSAP54, RPUSD4, RRAGA, RRAGAP1, RRAS2, RRBP1, RREB1, RRP7A, RSPH14, RTKN, RTN4RL2, RTRAF,
RUFY3, RUVBL1, RUVBL2, RWDD3, RXRB, S100A10, S100A11, S100A13, S100A16, S100P, S100PBP, S1PR3, S1PR4, SAA4, SACK1H, SAE1, SAFB2, SALL2, SAMD11, SAMD15, SAMD4B, SAP30, SAP30L, SAP30L-AS1, SARDH,
SAT1, SAT1-DT, SAT2, SAXO1, SBF2-AS1, SCAANT1, SCAF11, SCAMP5, SCAP, SCAPER, SCARA5, SCAT8, SCGB1D2, SCLY, SCMH1, SCML2, SCNN1A, SCNN1D, SCO1, SCP2, SCRN1, SCRN2, SCTR, SCUBE1, SCYL1,
SDC1, SDHAF1, SDHAF3, SDHAP2, SDR42E2, SDSL, SEC11A, SEC13, SEC14L1, SEC14L2, SEC14L5, SEC22B, SEC23A, SEC23A-AS1, SEC24C, SEC61A2, SECISBP2, SECTM1, SEH1L, SEL1L, SELENBP1, SELENOOLP, SELENOP, SELENOS, SEMA3B,
SEMA3C, SEMA3E, SEMA4B, SEMA4C, SEMA4G, SEMA6A, SEMA6B, SENP1, SENP3, SEPHS2, SEPTIN4-AS1, SEPTIN8, SEPTIN9, SERGEF, SERINC4, SERPINA1, SERPINA10, SERPINA11, SERPINB6, SERPINB9, SERPINC1, SERPINE1, SERPINF2, SERTAD2, SESTD1,
SETBP1, SETBP1-DT, SETD5, SEZ6, SF3A2, SF3A3, SF3B2, SF3B6, SFI1, SFPQ, SFRP5, SFXN1, SFXN3, SGK1, SGMS1, SGPL1, SH2B1, SH3BGRL2, SH3BP2, SH3D19, SH3GL1, SH3KBP1, SH3PXD2A, SH3YL1, SHANK2,
SHARPIN, SHBG, SHC2, SHD, SHFL, SHISA5, SHOC2, SHPRH, SHROOM1, SHROOM3, SHTN1, SI, SIAH2, SIK2, SIPA1, SIRAL2, SIRPA, SIRT2, SIRT3, SIX1, SKI, SKIDA1, SKIL, SLA, SLAIN2,
SLC10A7, SLC11A2, SLC12A4, SLC13A3, SLC13A5, SLC15A2, SLC16A10, SLC16A3, SLC16A5, SLC17A5, SLC17A9, SLC19A2, SLC19A3, SLC20A1, SLC20A2, SLC22A10, SLC22A23, SLC22A31, SLC22A4, SLC22A6, SLC22A9, SLC23A1, SLC23A3, SLC24A1, SLC25A1,
SLC25A10, SLC25A16, SLC25A18, SLC25A25, SLC25A26, SLC25A4, SLC25A42, SLC25A45, SLC25A5, SLC25A6P6, SLC26A1, SLC27A5, SLC28A1, SLC29A1, SLC2A14, SLC2A4RG, SLC2A8, SLC2A9, SLC2A9-AS1, SLC30A1, SLC30A10, SLC30A4, SLC31A1, SLC34A1, SLC34A3,
SLC35A2, SLC35A3, SLC35B1, SLC35D1, SLC35D2, SLC35H1, SLC36A1, SLC38A10, SLC38A11, SLC38A4-AS1, SLC38A5, SLC38A9, SLC39A11, SLC39A14, SLC39A3, SLC39A4, SLC39A5, SLC39A6, SLC3A2, SLC40A1, SLC43A1, SLC44A1, SLC44A2, SLC44A4, SLC45A4,
SLC46A1, SLC47A1, SLC48A1, SLC5A11, SLC5A8, SLC5A9, SLC67A1, SLC6A12, SLC6A12-AS1, SLC6A13, SLC6A3, SLC6A8, SLC7A1, SLC7A6, SLC7A7, SLC7A9, SLC9A2, SLC9A5, SLC9B1, SLCO2A1, SLCO2B1, SLEAR, SLF1, SLF2, SLIRP,
SLITRK6, SLMAP, SLX4, SLX9, SMAD3-AS1, SMAD6, SMAD7, SMAGP, SMARCAD1, SMARCAD1-DT, SMARCAL1, SMARCD2, SMC6, SMG1P5, SMG5, SMG6, SMG8, SMIM12, SMIM15, SMIM2-AS1, SMIM24, SMIM31, SMLR1, SMOX, SMPD2,
SMPDL3B, SMYD5, SNAI2, SNAI3, SNAP47, SNCAIP-AS3, SNHG12, SNHG25, SNHG32, SNHG5, SNHG7, SNORA16A, SNORA24B, SNORA50C, SNORC, SNORD101, SNORD104, SNORD121B, SNORD12C, SNORD13, SNORD13P3, SNORD3J, SNORD43, SNORD45C, SNORD48,
SNORD54, SNORD71, SNTG1, SNUPN, SNX15, SNX31, SNX33, SNX5, SNX7, SOAT2, SOCS2, SOCS5, SOD2, SORBS2, SORBS3, SORL1, SORL1-AS1, SORT1, SOS1, SOWAHA, SOWAHD, SOX6, SP1, SP2, SP5,
SPACA3, SPATA1, SPATA20, SPATA33, SPATS2L, SPC25, SPCS1, SPCS2, SPECC1L, SPECC1P2, SPG21, SPHK1, SPHK2, SPIDR, SPINK13, SPINT3, SPNS2, SPOCK2, SPON2, SPP2, SPPL2A, SPRED2, SPRTN, SPRY2, SPRY4,
SPRYD3, SPTB, SPTLC1P1, SQSTM1, SRC, SRF, SRP54, SRRM2, SRSF11, SRSF4, SRSF5, SSBP1, SSBP2, SSH2, SSR4, SSTR1, SSUH2, ST14, ST18-AS3, ST3GAL1, ST3GAL2, ST3GAL6, ST6GAL1, ST6GALNAC6, STARD10,
STARD13, STARD4, STARD5, STARD7, STAT1, STAT3, STAT5B, STAU1, STIM1, STIM1-AS1, STK10, STK11, STK11IP, STK17A, STK24, STK32C, STK36, STMN3, STN1, STON2, STPG1, STPG3, STPG3-AS1, STRA6, STRN3,
STRN4, STX16, STX16-NPEPL1, STX18, STX18-AS1, STX19, STXBP1, STXBP3, STXBP6, STYXL2, SUCLA2, SUCLA2-AS1, SUGT1P1, SULT1A2, SULT1B1, SULT2A1, SUMO2P19, SUN2, SUN3, SUOX, SUSD2, SWI5, SYBU, SYN3, SYNCRIP,
SYNE1, SYNGAP1, SYNGR2, SYNJ1, SYPL1, SYT7, SYTL1, TAAR4P, TACC2, TACO1, TACR1-AS1, TAF15, TAF1D, TAF2, TAF4, TAFA2, TAFA5, TAMALIN, TANAR, TANGO6, TANK, TAOK3, TARS2, TATDN3, TBC1D1,
TBC1D10B, TBC1D13, TBC1D16, TBC1D19, TBC1D2, TBC1D5, TBC1D8, TBC1D9-AS1, TBC1D9B, TBCB, TBCCD1, TBCD, TBL1X, TBL1XR1, TBP, TBPL1, TBX22, TBX6, TBXAS1, TCAF1, TCAIM, TCAM1P, TCEA2, TCERG1, TCF12,
TCF19, TCIM, TCIRG1, TCOF1, TDP2, TDRD3, TEAD1, TEAD4, TECPR1, TEDC1, TEF, TENT2, TET1, TEX2, TEX30, TEX36, TF, TFAP2C, TFAP4, TFB1M, TFEC, TFF3, TFR2, TGFB2, TGFBI,
TGIF1, TGILR, TGM1, TGM4, THADA, THBS1, THBS4, THNSL1, THPO, THRA, THSD4, TIE1, TIGD2, TIGD4, TIMM29, TIMMDC1, TINAGL1, TIPARP, TIPE1, TIRAP, TJP3, TK1, TLCD3B, TLDC2, TLE1,
TLE1-DT, TLE3, TLK1, TLK2P2, TM2D1, TM4SF5, TM6SF2, TM9SF1, TMBIM1, TMBIM6, TMC5-AS1, TMC6, TMC8, TMCC1, TMCC3, TMCO1, TMCO2, TMCO6, TMED8, TMEM101, TMEM105, TMEM106B, TMEM120B, TMEM121B, TMEM127,
TMEM134, TMEM135, TMEM139, TMEM140, TMEM14A, TMEM14C, TMEM150A, TMEM150B, TMEM167B, TMEM181, TMEM184A, TMEM198B, TMEM204, TMEM220, TMEM232, TMEM238, TMEM238L, TMEM242, TMEM250, TMEM254, TMEM255A, TMEM256, TMEM260, TMEM37, TMEM41A,
TMEM51, TMEM54, TMEM79, TMEM80, TMEM82, TMEM86B, TMEM87A, TMEM87B, TMEM8B, TMEM91, TMEM94, TMEM98, TMPPE, TMPRSS11F, TMPRSS6, TMSB10, TMT1A, TMT1B, TNFRSF10B, TNFRSF10C, TNFRSF4, TNFSF13, TNIP1, TNK2, TNPO1,
TNRC6B, TNRC6C, TNS1, TNS2, TNS3, TOB1, TOB1-AS1, TOB2, TOE1, TOGARAM1, TOM1, TOM1L2, TOMM40, TOP1MT, TOP3B, TOPBP1, TOR1AIP1, TOR4A, TOX4, TP53RK, TPCN1, TPD52, TPD52L1, TPM1, TPRN,
TPT1, TRAF2, TRAF4, TRAJ22, TRAPPC12, TRAPPC2B, TRAPPC4, TRAPPC8, TRAPPC9, TRBV4-1, TRDMT1, TREH, TREML1, TRGC1, TRGJP, TRIB1, TRIB3, TRIM15, TRIM27, TRIM29, TRIM31, TRIM33, TRIM35, TRIM40, TRIM47,
TRIM50, TRIM8, TRIO, TRIP10, TRIP12, TRIP13, TRIP6, TRMT2A, TRNAU1AP, TRNP1, TRNT1, TRPM4, TRPT1, TRPV3, TRUB1, TSEN15, TSEN34, TSEN54, TSKU, TSLIG1, TSLIG3B, TSN, TSPAN1, TSPAN10, TSPAN33,
TSPAN8, TSPAN9, TSPEAR-AS1, TTC12, TTC12-DT, TTC21A, TTC21B, TTC23L, TTC23L-AS1, TTC27, TTC3, TTC31, TTC36, TTC38, TTI1, TTI2, TTK, TTLL13, TTLL4, TTLL5, TTLL7-IT1, TTLL9, TTR, TTYH1, TUBAP10,
TUBAP11, TUBAP6, TUBE1, TUBGCP3, TUBGCP6, TUFT1, TWF1, TWF2-DT, TXNDC5, TXNIP, TXNL1, TXNRD2, TYMS, TYW3, U2AF2, U2SURP, U2SURP-AS1, U91324.1, UAP1, UBA2, UBA5, UBA6, UBA6-DT, UBAP2, UBC,
UBE2E2, UBE2E2-DT, UBE2I-AS1, UBE2V2, UBE3D, UBR4, UCK1, UGDH, UGDH-AS1, UGGT1, UGGT2, UGT1A9, UGT2A3, UGT2B10, UGT2B11, UGT2B15, UGT2B26P, UGT2B28, UGT2B4, UGT2B7, UHRF1, ULK2, UMPS, UNC80, UPB1,
UPF3B, UPP2-IT1, UQCC5, UQCC6, UQCR10, UQCR11, UQCRC2, UROD, USH1G, USP10, USP11, USP2, USP25, USP3, USP30, USP34, USP34-DT, USP37, USP39, USP4, USP42, USP43, USP54, USP8, UST,
UTP25, UTS2B, UVSSA, VANGL1, VARS1, VARS2, VASP, VCPIP1, VDR, VEGFA, VEGFD, VGLL4, VIL1, VIRMA, VIRMA-DT, VKORC1, VMP1, VNN1, VOPP1, VPS13C, VPS13D, VPS28, VPS33A, VPS37D, VPS4B,
VPS51, VPS54, VPS9D1, VRK1, VRTN, VSIG10, VSNL1, VSTM5, VWA2, VWCE, WDFY1, WDFY3, WDFY3-AS2, WDHD1, WDR1, WDR11, WDR11-DT, WDR12, WDR13, WDR18, WDR20, WDR24, WDR25, WDR31, WDR36,
WDR43, WDR44, WDR45B, WDR81, WDR90, WDTC1, WEE1, WEE2-AS1, WFDC3, WFIKKN1, WFS1, WIPI1, WIZ, WNK4, WNT16, WNT9B, WSB1, WSB2, WT1-AS, WTAP, WWC2, WWP1, WWTR1, XBP1, XPC,
XPNPEP1, XPO7, XPR1, XRCC2, XRCC5, XRRA1, XTBD1, XXYLT1, XYLB, YAF2, YAP1, YAP1-DT, YARS1, YIF1A, YIPF2, YPEL5, YTHDF2, Y_RNA, Z82244.2, Z93930.2, Z93930.3, Z94721.1, Z99572.1, ZBED3-AS1, ZBED4,
ZBED8L, ZBTB11-AS1, ZBTB20-AS3, ZBTB20-AS4, ZBTB33, ZBTB37, ZBTB38, ZBTB4, ZBTB40, ZBTB48, ZBTB7C, ZC3H12A, ZC3H12D, ZC3H4, ZC3H6, ZC3HC1, ZCCHC14, ZCCHC2, ZCCHC7, ZDHHC4, ZDHHC8, ZDHHC9, ZEB2, ZFAND2B, ZFAND5,
ZFAND6, ZFAS1, ZFHX4-AS1, ZFP1, ZFP37, ZFR, ZFYVE26, ZHX1, ZHX1-C8orf76, ZHX2, ZHX3, ZIC3, ZIC4, ZKSCAN1, ZKSCAN4, ZMIZ1, ZMIZ1-AS1, ZMPSTE24, ZMYM2, ZMYND8, ZNF101, ZNF143, ZNF143-AS1, ZNF146, ZNF148,
ZNF174, ZNF18, ZNF184, ZNF195, ZNF214, ZNF219, ZNF23, ZNF232, ZNF232-AS1, ZNF276, ZNF28, ZNF280D, ZNF287, ZNF3, ZNF331, ZNF341-AS1, ZNF350, ZNF358, ZNF383, ZNF385B, ZNF394, ZNF395, ZNF398, ZNF41, ZNF425,
ZNF441, ZNF443, ZNF444, ZNF468, ZNF490, ZNF529, ZNF529-AS1, ZNF532, ZNF547, ZNF548, ZNF564, ZNF565, ZNF567, ZNF572, ZNF575, ZNF585B, ZNF600, ZNF606-AS1, ZNF608, ZNF624, ZNF629, ZNF646, ZNF664, ZNF668, ZNF687,
ZNF687-AS1, ZNF689, ZNF69, ZNF696, ZNF706, ZNF747, ZNF747-DT, ZNF76, ZNF764, ZNF765, ZNF770, ZNF775, ZNF775-AS1, ZNF784, ZNF799, ZNF813, ZNF827, ZNF852, ZNF862, ZNFX1, ZNHIT1, ZNHIT2, ZNRF1, ZPLD2P, ZRANB2-DT,
ZSCAN16-AS1, ZSCAN32, ZSWIM3, ZZEF1
